Set: Adipose-L2-hMes3
Species: Homo sapiens
Database: Enrichr library Azimuth 2023
Set type: marker genes of a cell type
Resource: https://azimuth.hubmapconsortium.org/

Genes (9):
LINC02360, AC103876.1, KCTD8, PKHD1L1, BNC1, CCBE1, AP000561.1, CDON, AC005699.1
